# excitatory synapse assembly

Organism: Xenopus tropicalis
Source: Gene Ontology annotations
Aspect: biological process
Evidence codes: IBA biological aspect of ancestor

The aggregation, arrangement and bonding together of a set of components to form an excitatory synapse.

Genes annotated directly (1):
- lrrc4 (leucine rich repeat containing 4): involved in, IBA

Further genes annotated to more specific terms (3):
nrxn1, nrxn3, nrxn2

Identifier: GO:1904861
Synonyms: excitatory synapse formation
Parent terms: is a synapse assembly
Child terms with annotated genes: postsynaptic density assembly (3)
